# positive regulation of sodium ion transport

Organism: Sus scrofa
Source: Gene Ontology annotations
Aspect: biological process
Evidence codes: IBA biological aspect of ancestor; IEA electronic annotation

Any process that increases the frequency, rate or extent of the directed movement of sodium ions (Na+) into, out of or within a cell, or between cells, by means of some agent such as a transporter or pore.

Genes annotated directly (4):
- PRSS8 (serine protease 8): involved in, IBA
- SCN3B (sodium voltage-gated channel beta subunit 3): involved in, IEA
- WNK3 (WNK lysine deficient protein kinase 3): involved in, IEA
- SCN2B (sodium voltage-gated channel beta subunit 2): involved in, IEA

Further genes annotated to more specific terms (6):
A0A5G2QQF7, ATP1B1, ATP1B2, FXYD1, FXYD3, TRPV4

Identifier: GO:0010765
Parent terms: is a regulation of sodium ion transport; is a positive regulation of monoatomic ion transport
Regulates: positively regulates sodium ion transport
Child terms with annotated genes: positive regulation of sodium ion transmembrane transport (6)
